Gene list: fluvoxamine
Species: Homo sapiens
Database: Harmonizome dataset GeneRIF Biological Term Annotations
Description: A 5-methoxyvalerophenone O-(2-aminoethyl)oxime that has formula C15H21F3N2O2. (Chemical Entities of Biological Interest Ontology, CHEBI_5138)
Set type: biological term
Association: gene-biological term associations from literature-supported statements describing functions of genes
Measurement: association by literature curation

Genes (7):
- COMT (catechol-O-methyltransferase)
- HTR1A (5-hydroxytryptamine receptor 1A)
- NOS1 (nitric oxide synthase 1)
- SLC6A4 (solute carrier family 6 member 4)
- CYP2D6 (cytochrome P450 family 2 subfamily D member 6 (gene/pseudogene))
- CLOCK (clock circadian regulator)
- BDNF (brain derived neurotrophic factor)
